Gene list: Thoracic thymus_CT1_CD8aa(I) thymocyte
Species: Homo sapiens
Database: Harmonizome dataset HuBMAP ASCT+B Annotations
Link: http://purl.obolibrary.org/obo/CL_0009068
Set type: cell type
Association: gene-cell type associations from curated genetic association studies
Measurement: association by various assays and literature curation

Genes (10):
- CD2 (CD2 molecule)
- CD27 (CD27 molecule)
- CD28 (CD28 molecule)
- CD8A (CD8 subunit alpha)
- LCP2 (lymphocyte cytosolic protein 2)
- LEF1 (lymphoid enhancer binding factor 1)
- NCOR2 (nuclear receptor corepressor 2)
- NUCB2 (nucleobindin 2)
- PRKCH (protein kinase C eta)
- PTPN7 (protein tyrosine phosphatase non-receptor type 7)
